# PMC2151969__F5

Organism: Homo sapiens
Source: Harmonizome dataset PFOCR Pathway Figure Associations 2023
Set type: pathway

Genes up-regulated and down-regulated by FGF-2 in TGFB signaling pathway (Pathway Figure Optical Character Recognition, )

Genes (15):
- FOS (Fos proto-oncogene, AP-1 transcription factor subunit)
- GSC (goosecoid homeobox)
- SMAD3 (SMAD family member 3)
- SMAD4 (SMAD family member 4)
- SMAD1 (SMAD family member 1)
- SMAD5 (SMAD family member 5)
- HOXC8 (homeobox C8)
- VDR (vitamin D receptor)
- SMAD2 (SMAD family member 2)
- JUN (Jun proto-oncogene, AP-1 transcription factor subunit)
- TLX2 (T cell leukemia homeobox 2)
- FOXH1 (forkhead box H1)
- PITX2 (paired like homeodomain 2)
- SMAD7 (SMAD family member 7)
- NODAL (nodal growth differentiation factor)

Study: PMC2151969
Link: https://pfocr.wikipathways.org/figures/PMC2151969__F5.html
